GO term: regulation of lung blood pressure
Species: Rattus norvegicus
Database: Gene Ontology annotations
Description: The process that modulates the force with which blood travels through the lungs. The process is controlled by a balance of processes that increase pressure and decrease pressure.
Identifier: GO:0014916
Synonyms: regulation of pulmonary blood pressure
Parent terms: is a regulation of blood pressure
Child terms with annotated genes: positive regulation of lung blood pressure (4); negative regulation of lung blood pressure (1)
Aspect: biological process
Evidence codes: IEA electronic annotation; IMP mutant phenotype; ISO sequence orthology

Genes annotated directly (3):
- Bmpr2 (bone morphogenetic protein receptor type 2): involved in, IEA; ISO
- Gch1 (GTP cyclohydrolase 1): acts upstream of or within, ISO
- Nampt (nicotinamide phosphoribosyltransferase): involved in, IMP PMID:28438162

Further genes annotated to more specific terms (5):
Mir17 Mir199a2 Mir27b Mir106a Smad3
